# prechordal plate formation

Organism: Bos taurus
Source: Gene Ontology annotations
Aspect: biological process
Evidence codes: IEA electronic annotation

The formation of the prechordal plate. The prechordal plate is a thickening of the endoderm at the cranial end of the primitive streak formed by the involution of Spemann's organizer cells. The prechordal plate and the notochord induce the formation of the neural plate from the overlying ectodermal cells.

Genes annotated directly (1):
- SSBP3 (single stranded DNA binding protein 3): involved in, IEA

Identifier: GO:0021501
Parent terms: is a anatomical structure formation involved in morphogenesis; part of nervous system development
